benign hypertensive renal disease
Mus musculus, Alliance of Genome Resources disease annotations

Identifier: DOID:11520
Synonyms: hypertensive renal disease, benign, without mention of renal failure
Parent terms: is a renal hypertension
Evidence codes: IEA electronic annotation

Associated genes (1):
- Map3k7 (mitogen-activated protein kinase kinase kinase 7): marker via orthology, IEA based on MAP3K7 (Hsa)
